# Fructose Intolerance, Hereditary

Organism: Rattus norvegicus
Source: SMPDB, Enrichment Map gene sets
Note: members projected from human orthologs

Genes (13):
Akr1b1, Aldoa, Fbp1, Gmds, Gmppa, Khk, Mpi, Pfkfb1, Pfkl, Pmm1, Sord, Tpi1l2, Uxs1

Identifier: SMP0120876
